Disease: clonorchiasis
Species: Rattus norvegicus
Database: Rat Genome Database disease ontology annotations
Description: A parasitic helminthiasis infectious disease that involves parasitic infection of the bile ducts of the liver by Clonorchis sinensis. The symptoms include abdominal pain, nausea, diarrhea, and eosinophilia. In long-standing infections, cholangitis, cholelithiasis, pancreatitis, and cholangiocarcinoma can develop.
Identifier: DOID:13767
Synonyms: oriental liver fluke disease
Parent terms: is a liver disease; is a parasitic helminthiasis infectious disease
Evidence codes: IEP expression pattern; ISO sequence orthology

Genes annotated directly (4):
- Fas (Fas cell surface death receptor): IEP PMID:18427836
- Faslg (Fas ligand): IEP PMID:18427836
- Il33 (interleukin 33): ISO PMID:26944417
- Tlr2 (toll-like receptor 2): ISO PMID:28784165
